Organism: Rattus norvegicus
Source: Gene Ontology annotations
Aspect: biological process
Evidence codes: IEA electronic annotation; ISO sequence orthology

Genes annotated directly (1):
- Snca (synuclein alpha): involved in, IEA; ISO

GO term: negative regulation of dopamine uptake involved in synaptic transmission
Any process that stops, prevents, or reduces the frequency, rate or extent of the directed movement of dopamine into a presynaptic neuron or glial cell.
Identifier: GO:0051585
Synonyms: down regulation of dopamine uptake involved in synaptic transmission; down-regulation of dopamine uptake involved in synaptic transmission; downregulation of dopamine uptake involved in synaptic transmission; negative regulation of dopamine import involved in synaptic transmission
Parent terms: is a negative regulation of neurotransmitter uptake; is a regulation of dopamine uptake involved in synaptic transmission
Regulates: negatively regulates dopamine uptake involved in synaptic transmission
